# WAY-322551

Organism: Homo sapiens
Source: Probes & Drugs

Targets (9):
- ALDH1A1 (aldehyde dehydrogenase 1 family member A1): biochemical pActivity 4.45
- HPGD (15-hydroxyprostaglandin dehydrogenase): biochemical pActivity 4.5
- HSD17B10 (hydroxysteroid 17-beta dehydrogenase 10): biochemical pActivity 4.45
- HTT (huntingtin): biochemical pActivity 5.05
- KDM4E (lysine demethylase 4E): biochemical pActivity 4.45
- LMNA (lamin A/C): biochemical pActivity 4.9
- MAPT (microtubule associated protein tau): biochemical pActivity 4.8
- RORC (RAR related orphan receptor C): biochemical pActivity 5.72
- TSHR (thyroid stimulating hormone receptor): biochemical pActivity 4.6
